Organism: Mus musculus
Source: miEAA, GO Annotations indirect mature

microRNAs (44):
mmu-let-7b-5p mmu-miR-136-5p mmu-miR-149-5p mmu-miR-17-5p mmu-miR-210-3p mmu-miR-223-3p mmu-miR-24-3p mmu-miR-27a-3p mmu-miR-27b-3p mmu-miR-290a-3p mmu-miR-291a-3p mmu-miR-291b-3p mmu-miR-292a-3p mmu-miR-294-3p mmu-miR-295-3p mmu-miR-302a-3p mmu-miR-302b-3p mmu-miR-302d-3p mmu-miR-3065-5p mmu-miR-3072-3p mmu-miR-30e-5p mmu-miR-31-5p mmu-miR-324-3p mmu-miR-335-3p mmu-miR-340-5p
mmu-miR-363-5p mmu-miR-466d-5p mmu-miR-466f mmu-miR-466h-5p mmu-miR-466i-5p mmu-miR-466j mmu-miR-466k mmu-miR-466l-5p mmu-miR-466m-5p mmu-miR-466n-5p mmu-miR-467a-5p mmu-miR-467b-5p mmu-miR-467c-5p mmu-miR-467d-5p mmu-miR-501-5p mmu-miR-5107-5p mmu-miR-590-3p mmu-miR-669m-5p mmu-miR-673-5p

microRNA set: structural constituent of muscle (GO:0008307)
